Organism: Pseudomonas aeruginosa PAO1
Source: Gene Ontology annotations
Aspect: biological process
Evidence codes: IBA biological aspect of ancestor

Genes annotated directly (3):
- PA2135 (transporter): involved in, IBA
- PA3739 (sodium/hydrogen antiporter): involved in, IBA
- PA5021 (sodium/hydrogen antiporter): involved in, IBA

GO term: intracellular potassium ion homeostasis
A homeostatic process involved in the maintenance of a steady state level of potassium ions within a cell.
Identifier: GO:0030007
Synonyms: cellular potassium ion homeostasis
Parent terms: is a intracellular monoatomic cation homeostasis; is a potassium ion homeostasis
